Gene set: Neuropeptide Y receptor family
Species: Homo sapiens
Database: Harmonizome dataset InterPro Predicted Protein Domain Annotations
Link: https://www.ebi.ac.uk/interpro/entry/IPR000611
Set type: protein domain
Association: protein-protein domain associations by sequence similarity to domain signatures
Measurement: association by computational motif search

Genes (8):
- GPR83 (G protein-coupled receptor 83)
- LOC100996758
- NPY1R (neuropeptide Y receptor Y1)
- NPY2R (neuropeptide Y receptor Y2)
- NPY5R (neuropeptide Y receptor Y5)
- PROKR1 (prokineticin receptor 1)
- PROKR2 (prokineticin receptor 2)
- QRFPR (pyroglutamylated RFamide peptide receptor)
